# basal ganglia disease

Organism: Homo sapiens
Source: Harmonizome dataset GWASdb SNP-Disease Associations
Set type: disease
Association: gene-disease associations by manual GWAS curation
Measurement: genetic association by data aggregation from genome-wide association and other genetic association studies

Genes (67):
- PSMA4 (proteasome 20S subunit alpha 4)
- PLA2G3 (phospholipase A2 group III)
- PIGQ (phosphatidylinositol glycan anchor biosynthesis class Q)
- NVL (nuclear VCP like)
- ZC3H3 (zinc finger CCCH-type containing 3)
- DNAJC6 (DnaJ heat shock protein family (Hsp40) member C6)
- LRPAP1 (LDL receptor related protein associated protein 1)
- BTN2A1 (butyrophilin subfamily 2 member A1)
- PSMB4 (proteasome 20S subunit beta 4)
- JPH3 (junctophilin 3)
- CUL9 (cullin 9)
- VOPP1 (VOPP1 WW domain binding protein)
- CCT2 (chaperonin containing TCP1 subunit 2)
- NCOR2 (nuclear receptor corepressor 2)
- TRDMT1 (tRNA aspartic acid methyltransferase 1)
- OSGIN1 (oxidative stress induced growth inhibitor 1)
- LARGE2 (LARGE xylosyl- and glucuronyltransferase 2)
- TCF25 (TCF25 ribosome quality control complex subunit)
- CST2 (cystatin SA)
- CXCL12 (C-X-C motif chemokine ligand 12)
- LTBP2 (latent transforming growth factor beta binding protein 2)
- CPLX2 (complexin 2)
- IVD (isovaleryl-CoA dehydrogenase)
- UHRF1 (ubiquitin like with PHD and ring finger domains 1)
- COL4A2 (collagen type IV alpha 2 chain)
- LZTR1 (leucine zipper like post translational regulator 1)
- TAF4 (TATA-box binding protein associated factor 4)
- TSPAN9 (tetraspanin 9)
- DIDO1 (death inducer-obliterator 1)
- SPTBN4 (spectrin beta, non-erythrocytic 4)
- TRAPPC9 (trafficking protein particle complex subunit 9)
- ALDH1L1 (aldehyde dehydrogenase 1 family member L1)
- SBF1 (SET binding factor 1)
- ERGIC1 (endoplasmic reticulum-golgi intermediate compartment 1)
- SORCS2 (sortilin related VPS10 domain containing receptor 2)
- ITPK1 (inositol-tetrakisphosphate 1-kinase)
- NUP210 (nucleoporin 210)
- FUT7 (fucosyltransferase 7)
- ACSS1 (acyl-CoA synthetase short chain family member 1)
- ARVCF (ARVCF delta catenin family member)
- TFF1 (trefoil factor 1)
- EMC8 (ER membrane protein complex subunit 8)
- MARCHF10 (membrane associated ring-CH-type finger 10)
- IRF5 (interferon regulatory factor 5)
- CLEC16A (C-type lectin domain containing 16A)
- MCCC2 (methylcrotonyl-CoA carboxylase subunit 2)
- ILF3 (interleukin enhancer binding factor 3)
- COL13A1 (collagen type XIII alpha 1 chain)
- PTPRN2 (protein tyrosine phosphatase receptor type N2)
- EIF2AK1 (eukaryotic translation initiation factor 2 alpha kinase 1)
- SPTBN5 (spectrin beta, non-erythrocytic 5)
- PML (PML nuclear body scaffold)
- ABCC1 (ATP binding cassette subfamily C member 1 (ABCC1 blood group))
- LAMA3 (laminin subunit alpha 3)
- WNK2 (WNK lysine deficient protein kinase 2)
- SLC7A8 (solute carrier family 7 member 8)
- MAPKAP1 (MAPK associated protein 1)
- SEMA3F (semaphorin 3F)
- BIN1 (bridging integrator 1)
- TP73 (tumor protein p73)
- PITRM1 (pitrilysin metallopeptidase 1)
- GPR160 (G protein-coupled receptor 160)
- NDST1 (N-deacetylase and N-sulfotransferase 1)
- RGS12 (regulator of G protein signaling 12)
- SEPTIN9 (septin 9)
- UGGT2 (UDP-glucose glycoprotein glucosyltransferase 2)
- ATL1 (atlastin GTPase 1)

Link: http://jjwanglab.org/gwasdb/gwasdb2/gwasdb2/go_trait/DOID:679
